LCORL
Homo sapiens, miEAA, miRTarBase mature

microRNAs (5):
hsa-miR-21-5p hsa-miR-4507 hsa-miR-6839-3p hsa-miR-155-5p hsa-miR-3940-5p
